# decreased alpha,alpha-trehalase activity during sporulation

Organism: Schizosaccharomyces pombe
Source: PomBase single-locus phenotype annotations

A molecular function phenotype in which the observed rate of alpha,alpha-trehalase activity is lower than normal during sporulation.

Genes whose perturbation gives this phenotype (1):
- mat2-Pi (silenced P-specific polypeptide Pi): mei1-B102 (unknown, Not assayed or wild type, Enzyme assay data) PMID:6948995

Identifier: FYPO:0001503
Synonyms: decreased neutral trehalase activity during sporulation; reduced alpha,alpha-trehalase activity during sporulation
Parent terms: is a abnormal alpha,alpha-trehalase activity
